Organism: Canis lupus familiaris
Source: Gene Ontology annotations
Aspect: biological process
Evidence codes: IEA electronic annotation

Genes annotated directly (3):
- GC (GC vitamin D binding protein): involved in, IEA
- LOC486151 (thiamine transporter 2): involved in, IEA
- SLC19A4 (solute carrier family 19 member 4): involved in, IEA

Further genes annotated to more specific terms (13):
- ABCC5 (ATP binding cassette subfamily C member 5)
- LOC102151424
- SLC19A1 (solute carrier family 19 member 1)
- SLC19A2 (solute carrier family 19 member 2)
- SLC22A1 (solute carrier family 22 member 1)
- SLC22A2 (solute carrier family 22 member 2)
- SLC23A1 (solute carrier family 23 member 1)
- SLC25A19 (solute carrier family 25 member 19)
- SLC44A4 (solute carrier family 44 member 4)
- SLC46A1 (solute carrier family 46 member 1)
- SLC47A1 (solute carrier family 47 member 1)
- SLC5A6 (solute carrier family 5 member 6)
- STRA6 (signaling receptor and transporter of retinol STRA6)

GO term: vitamin transmembrane transport
The process in which a vitamin is transported across a membrane. A vitamin is one of a number of unrelated organic substances that occur in many foods in small amounts and that are necessary in trace amounts for the normal metabolic functioning of the body.
Identifier: GO:0035461
Synonyms: vitamin membrane transport
Parent terms: is a vitamin transport; is a transmembrane transport
Child terms with annotated genes: L-ascorbic acid transmembrane transport (1); pantothenate transmembrane transport (1); thiamine transmembrane transport (8); vitamin A import into cell (2); folate transmembrane transport (3)
